Organism: Homo sapiens
Source: Harmonizome dataset GAD Gene-Disease Associations
Set type: disease
Association: gene-disease associations curated from genetic association studies
Measurement: genetic association by data aggregation from genome-wide association and other genetic association studies

Genes (10):
- IFNG (interferon gamma)
- NOS2 (nitric oxide synthase 2)
- MMP9 (matrix metallopeptidase 9)
- IL4 (interleukin 4)
- HLA-DRB1 (major histocompatibility complex, class II, DR beta 1)
- CCL5 (C-C motif chemokine ligand 5)
- CD24 (CD24 molecule)
- TLR4 (toll like receptor 4)
- VEGFA (vascular endothelial growth factor A)
- NOS3 (nitric oxide synthase 3)

Set: giant cell arteritis
OMIM mapping confirmed by DO. [LS]. (Human Disease Ontology, DOID_13375)
